Organism: Homo sapiens
Source: Enrichr library Rare Diseases AutoRIF Gene Lists
Set type: genes associated with a disease
Resource: https://amp.pharm.mssm.edu/geneshot/

Genes (102):
TNF, FLI1, EGFR, OAT, CTAG1B, CD4, SRI, CCNB3, SS18L1, MYC, ERBB2, SMARCB1, ALK, MYOD1, MAGEA1, PRC1, CDKN1A, NODAL, MTOR, CXCR4, IGF2, PTS, EFS, CD44, PDGFB,
CDK4, FZD10, CIC, CCND1, CD99, PALM, SMARCA4, IGF1R, MDM2, FUS, PCNA, BAD, STAT6, HGF, REN, MKI67, KIT, SSX3, GAN, PTEN, CD19, WT1, SSX2IP, CDKN2A, SS18,
CCK, GFAP, CD34, AGA, CSF1, APC, CCS, SSX1, CASP3, EWSR1, TLE1, ERG, TFE3, DUX4, TLE5, CEACAM5, PTGS2, PDGFRB, POR, EZH2, BAX, MAGEA3, DDIT3, BIRC5, NF1,
BMI1, SOX10, MAL, CTAG2, TP53, ETV6, ANO1, BCL2, SRC, MAGEA4, NTRK3, SSX4, SSX2, PDGFRA, SUZ12, OSCAR, BCR, POLE, STS, CTNNB1, HLA-A, BCOR, SOX2, PAX7, PRAME,
PAX3, ELK1

Gene set: Synovial sarcoma
